# thyrotoxicosis with diffuse goiter

Organism: Homo sapiens
Source: Harmonizome dataset GWASdb SNP-Phenotype Associations
Set type: phenotype
Association: gene-phenotype associations by manual GWAS curation
Measurement: genetic association by data aggregation from genome-wide association and other genetic association studies

Genes (45):
TSHR, TSBP1, C1QTNF6, SLAMF6, HLA-J, TCF19, CCHCR1, ABCF1, MUC22, FCRL3, ITPR3, MOG, CEP128, DDX39B, TG, FCRL1, RAC2, TNF, CEP43, NELFE, SLA, TAP2, RNASET2, CD5L, BACH2,
ABO, FCRL2, CFB, CALD1, LACTB, SLC4A4, VAV1, TASP1, IGF2BP3, CCN4, STAC, RTKN2, CSMD3, RIN2, CNTNAP2, KALRN, RNF144A, CIPC, ACSF3, IRF2BPL

Link: http://jjwanglab.org/gwasdb/gwasdb2/gwasdb2/go_trait/HP:0011784
